# MPP7-DLG1-LIN7 complex

Organism: Canis lupus familiaris
Source: Gene Ontology annotations
Aspect: cellular component
Evidence codes: IBA biological aspect of ancestor; IEA electronic annotation

A heterotrimeric protein complex formed by the association of MMP7, DLG1 and either LIN7A or LIN7C; regulates the stability and localization of DLG1 to cell junctions.

Genes annotated directly (4):
- DLG1 (discs large MAGUK scaffold protein 1): part of, IEA
- LIN7B (lin-7 homolog B, crumbs cell polarity complex component): part of, IBA
- LIN7C (lin-7 homolog C, crumbs cell polarity complex component): part of, IBA; IEA
- LIN7A (lin-7 homolog A, crumbs cell polarity complex component): part of, IBA; IEA

Identifier: GO:0097025
Parent terms: is a plasma membrane protein complex; part of adherens junction
